posttranscriptional gene silencing
Mus musculus, miEAA, miRPathDB GO Biological process mature

microRNAs (3):
- mmu-miR-374b-5p
- mmu-miR-874-3p
- mmu-miR-369-3p
